# Prkcd

Organism: Mus musculus
Source: miEAA, miRTarBase mature

microRNAs (20):
mmu-miR-1187, mmu-miR-511-3p, mmu-miR-329-3p, mmu-miR-1198-5p, mmu-miR-467f, mmu-miR-362-3p, mmu-miR-466l-5p, mmu-miR-297b-3p, mmu-miR-466d-3p, mmu-miR-466e-5p, mmu-miR-466a-3p, mmu-miR-466d-5p, mmu-miR-466k, mmu-miR-466p-5p, mmu-miR-466a-5p, mmu-miR-466e-3p, mmu-miR-669f-3p, mmu-miR-466i-5p, mmu-miR-467g, mmu-miR-466i-3p
